Organism: Homo sapiens
Source: Enrichr library BioPlex 2017
Set type: proteins that physically interact with the named protein or belong to its complex
Resource: http://bioplex.hms.harvard.edu/

Genes (11):
DEFA1, IDS, INSL5, OS9, PTCH1, SCARA3, SERPINA6, SIAE, TMEM25, TRAC, VIT

Gene set: COCH
